Signature: CRPC
Species: Homo sapiens
Database: PTMsigDB
Category: disease-associated sites curated by PhosphoSitePlus

Proteins with sites that go up (5):
- AXIN2 (axin 2): S311 up; PMID 26438599
- CAD (carbamoyl-phosphate synthetase 2, aspartate transcarbamylase, and dihydroorotase): S1859 up; PMID 35046532
- NPM1 (nucleophosmin 1): T199 up; T234 up; T237 up; PMID 26993766
- MED1 (mediator complex subunit 1): T1457 up; PMID 31466944
- GAD2 (glutamate decarboxylase 2): S6 up; PMID 31182548
